Organism: Homo sapiens
Source: Alliance of Genome Resources disease annotations
Evidence codes: IAGP association of genotype and phenotype; IEP expression pattern

Associated genes (3):
- IL13 (interleukin 13): marker, IEP PMID:22805723
- HLA-DQA1 (major histocompatibility complex, class II, DQ alpha 1): implicated, IAGP PMID:22117902
- HLA-DPA1 (major histocompatibility complex, class II, DP alpha 1): implicated, IAGP PMID:8854084

Disease: onchocerciasis
A filariasis that involves parasitic infection caused by the nematode Onchocerca volvulus, which is transmitted to humans through the bite of a blackfly of the genus Simulium. The worms spread throughout the body and, when they die, cause intense itching and a strong immune system response that can destroy nearby tissue. The symptoms include pruritus, dermatitis, blindness, onchocercomata (subcutaneous nodules), and lymphadenopathy.
Identifier: DOID:11678
Synonyms: infection by Onchocerca volvulus; Onchocerca volvulus infection; Onchocerciases; volvulosis
Parent terms: is a filariasis; is a Parasitic Skin Diseases
